Organism: Homo sapiens
Source: MSigDB C2, Enrichment Map gene sets

Genes (15):
CCNE1 CDC6 CDK2 CDKN1B CDT1 KITLG MCM2 MCM3 MCM5 MCM6 MCM7 ORC1 ORC2 ORC3 ORC6

Pathway: BIOCARTA_MCM_PATHWAY
